GO term: subpallium development
Species: Mus musculus
Database: Gene Ontology annotations
Description: The process whose specific outcome is the progression of the subpallium over time, from its formation to the mature structure. The subpallium is the base region of the telencephalon.
Identifier: GO:0021544
Parent terms: is a animal gross anatomical part developmental process; part of telencephalon development
Child terms with annotated genes: striatum development (20); subpallium cell proliferation in forebrain (2); subpallium neuron fate commitment (2); regulation of timing of subpallium neuron differentiation (1)
Aspect: biological process
Evidence codes: IGI genetic interaction; IMP mutant phenotype

Genes annotated directly (5):
- Dlx1 (distal-less homeobox 1): acts upstream of or within, IGI with Dlx2 (results in development of corpus striatum) PMID:23042297; IGI with Gsx2 (results in development of corpus striatum) PMID:23042297
- Dlx2 (distal-less homeobox 2): acts upstream of or within, IGI with Dlx1 (results in development of corpus striatum) PMID:23042297; IGI with Gsx2 (results in development of corpus striatum) PMID:23042297
- Fgf8 (fibroblast growth factor 8): acts upstream of or within, IMP (results in development of cerebral cortex ventricular layer) PMID:16613831
- Gli3 (GLI-Kruppel family member GLI3): acts upstream of or within, IMP (results in development of telencephalon) PMID:20943929
- Gsx2 (GS homeobox 2): acts upstream of or within, IGI with Dlx1 (results in development of corpus striatum) PMID:23042297; IGI with Dlx2 (results in development of corpus striatum) PMID:23042297

Further genes annotated to more specific terms (22):
Aldh1a3, Ascl1, Bbs1, Bbs2, Bbs4, Bcl11b, Drd1, Drd2, Foxp2, Gabrb3, Hprt1, Htt, Inhba, Lrrk2, Mkks, Ogdh, Rarb, Secisbp2, Shank3, Slc7a11, Slitrk5, Zswim6
